GO term: cellular developmental process
Species: Canis lupus familiaris
Database: Gene Ontology annotations
Description: A biological process whose specific outcome is the progression of a cell over time from an initial condition to a later condition.
Identifier: GO:0048869
Parent terms: is a cellular process; is a developmental process
Child terms with annotated genes: cell fate specification (36); cell fate determination (4); programmed cell death involved in cell development (1); cell differentiation (1734); cell dedifferentiation (2); cell fate commitment (99); cell development (1049); cell maturation (63)
Aspect: biological process
Further genes annotated only to more specific terms: 1734
Evidence codes: IEA electronic annotation

Genes annotated directly (1):
- PRDM1 (PR/SET domain 1): involved in, IEA
